Organism: Homo sapiens
Source: miEAA, miRTarBase mature

microRNAs (1):
- hsa-miR-940

microRNA set: ZNF77
